# transcription preinitiation complex (GO:0097550)

Organism: Mus musculus
Source: miEAA, GO Annotations indirect mature

microRNAs (28):
mmu-miR-129-5p, mmu-miR-5127, mmu-miR-467f, mmu-miR-673-5p, mmu-miR-181a-5p, mmu-miR-5101, mmu-miR-3471, mmu-miR-139-5p, mmu-miR-223-3p, mmu-miR-7013-3p, mmu-miR-186-5p, mmu-miR-669b-5p, mmu-miR-669c-3p, mmu-miR-3110-5p, mmu-miR-3470b, mmu-miR-27a-3p, mmu-miR-150-5p, mmu-miR-1971, mmu-miR-218-5p, mmu-miR-1981-5p, mmu-miR-758-3p, mmu-miR-5125, mmu-miR-466f-3p, mmu-miR-466q, mmu-miR-15a-5p,
mmu-miR-3470a, mmu-miR-27b-3p, mmu-miR-7055-3p
